lipoyltransferase activity
Drosophila melanogaster, Gene Ontology annotations

Catalysis of the reaction: (R)-lipoyl-5'-AMP + L-lysyl-[lipoyl-carrier protein] = (R)-N6-lipoyl-L-lysyl-[lipoyl-carrier protein] + AMP + 2 H+.

Identifier: GO:0017118
Parent terms: is a acyltransferase activity, transferring groups other than amino-acyl groups
Aspect: molecular function
Evidence codes: IBA biological aspect of ancestor; ISS sequence or structural similarity

Genes annotated directly (1):
- Lipt1 (Lipoyltransferase 1): enables, ISS; IBA
